Organism: Homo sapiens
Source: DoRothEA, low-confidence levels D and E
Confidence scale: A (highest, curated) to E (lowest, predicted from motifs or co-expression)

Confidence E, positive mode of regulation (155):
ACKR3, ADAMTS1, ADAMTS4, APOLD1, AREG, ARID5A, ARL5B, ATF3, ATG101, AVPI1, BCL3, BHLHE40, BMP2, BTG2, C11orf96, CASKIN2, CCDC9, CCNL1, CDKN1A, CEBPB, CEBPD, CHMP1B, COQ10B, CSF3, CYB561D1,
DCUN1D3, DUSP1, DUSP5, DUSP8, EGR1, EGR2, EGR3, EIF4A1, EMD, EMP1, ERF, ERRFI1, ETS2, FANCF, FCAR, FOS, FOSB, FOSL1, FOSL2, GADD45B, GEM, GPR3, GTPBP1, HAS1, HBEGF,
ICAM1, IFT70B, IL6, ITPKC, ITPRIP, JOSD1, JUNB, JUND, KBTBD7, KCNE3, KDM6B, KLF10, KLF11, KLF4, KLF6, KLF9, KLHL15, LATS2, LDLR, MAFF, MAFK, MAP3K8, MAPK1IP1L, MAT2A, MCL1,
MEF2D, MIDN, MRPS14, MYC, NAF1, NAMPT, NDEL1, NEDD9, NFIL3, NFKBIA, NFKBID, NFKBIZ, NR4A1, NR4A2, NR4A3, NXT1, OSM, PELI1, PER1, PHF13, PHLDA1, PIGA, PIK3R3, PIM1, PIM3,
PLK3, PNRC1, PPP1R15A, PPP1R15B, PTGS2, RASD1, RELA, RGS16, RGS2, RHOB, RND1, RNF122, SAT1, SDC4, SDE2, SERTAD1, SERTAD3, SGK1, SIK1, SLC19A2, SLC20A1, SLC25A25, SLC2A3, SLC7A5, SLCO4A1,
SNAI1, SOCS3, SPATA2L, SPRY2, SRF, SRGN, SRSF3, TAMALIN, THBD, THBS1, TIPARP, TLE3, TLNRD1, TNFAIP3, TNFRSF10D, TRAF4, TRIB1, U2AF1, USP36, VMP1, VPS37B, ZBTB14, ZBTB21, ZC3H12A, ZFAND5,
ZFP36, ZFP36L1, ZKSCAN4, ZNF331, ZNF780A

Transcription factor: CSRNP1 (cysteine and serine rich nuclear protein 1)
